Disease: Squamous cell carcinoma of the larynx
Species: Homo sapiens
Database: Orphanet rare diseases and associated genes
Description: A rare head and neck tumor characterized by a malignant epithelial neoplasm with evidence of squamous differentiation, most commonly located in the supraglottis or glottis. The tumor can spread directly to adjacent structures or metastasize via lymphatic and blood vessels to regional lymph nodes, or lung, liver, and bones, respectively. Primary risk factors are tobacco smoking and (to a lesser extent) alcohol consumption. Patients may present with hoarseness, dyspnea, stridor, dysphagia, hemoptysis, or odynophagia.
Identifier: ORPHA:494550
Parent terms: is a Squamous cell carcinoma of head and neck; is a Pediatric head and neck cancer

Associated genes (3):
- ING1 (inhibitor of growth family member 1): disease-causing somatic mutation(s), PMID:10866301
- TNFRSF10B (TNF receptor superfamily member 10b): major susceptibility factor, PMID:9721831
- PTEN (phosphatase and tensin homolog): disease-causing somatic mutation(s), PMID:11801303
